GO term: water channel activity
Species: Caenorhabditis elegans
Database: Gene Ontology annotations
Description: Enables the energy-independent facilitated diffusion of water through a transmembrane aqueous pore or channel.
Identifier: GO:0015250
Parent terms: is a water transmembrane transporter activity; is a channel activity
Aspect: molecular function
Evidence codes: IBA biological aspect of ancestor; IDA direct assay; IEA electronic annotation

Genes annotated directly (4):
- aqp-2 (Aquaporin-9): enables, IDA PMID:17229810; IBA
- aqp-3 (Aquaporin-3): enables, IDA PMID:17229810; IBA
- aqp-4 (Aquaporin): enables, IDA PMID:17229810; IBA; IEA
- aqp-6 (Aquaporin): enables, IDA PMID:17229810; IBA

Genes annotated directly: enables, IBA (8):
aqp-1, aqp-10, aqp-11, aqp-12, aqp-5, aqp-7, aqp-8, aqp-9
